# Colon_Koehler04_5genes

Organism: Homo sapiens
Source: GeneSigDB
Tissue: Colon
Study organism: Human
Platform: Clontech_Atlas_13K
Source paper: PMID 15307139, Table3b1

Table 3. Down-regulated transcripts with statistical significance in the high-stage group compared with the low-stage group

Genes (2):
- DCK (deoxycytidine kinase)
- PDGFB (platelet derived growth factor subunit B)
